Organism: Homo sapiens
Source: miEAA, NPInter mature

microRNAs (74):
hsa-miR-509-3-5p hsa-miR-338-3p hsa-miR-3166 hsa-miR-200b-3p hsa-miR-217-5p hsa-miR-27a-3p hsa-miR-762 hsa-miR-92a-2-5p hsa-miR-185-3p hsa-miR-133b hsa-miR-921 hsa-miR-221-3p hsa-miR-197-3p hsa-miR-551b-3p hsa-miR-610 hsa-miR-125a-3p hsa-miR-3074-3p hsa-miR-27b-3p hsa-miR-216a-3p hsa-miR-4458 hsa-miR-195-3p hsa-miR-1183 hsa-miR-200c-3p hsa-miR-378c hsa-miR-369-3p
hsa-miR-593-3p hsa-miR-429 hsa-miR-889-3p hsa-miR-222-3p hsa-miR-133a-3p hsa-miR-33b-3p hsa-miR-3133 hsa-miR-3185 hsa-miR-4271 hsa-miR-200b-5p hsa-miR-199b-5p hsa-miR-422a hsa-miR-3120-3p hsa-miR-875-3p hsa-miR-625-3p hsa-miR-769-3p hsa-miR-3179 hsa-miR-576-3p hsa-miR-3151-5p hsa-miR-3183 hsa-miR-590-3p hsa-miR-3129-5p hsa-miR-4317 hsa-miR-3184-5p hsa-miR-491-3p
hsa-miR-539-5p hsa-miR-186-3p hsa-miR-4269 hsa-miR-642a-5p hsa-miR-1913 hsa-miR-620 hsa-miR-936 hsa-miR-324-3p hsa-miR-144-3p hsa-miR-199a-5p hsa-miR-663b hsa-miR-509-3p hsa-miR-579-3p hsa-miR-1321 hsa-miR-1270 hsa-miR-764 hsa-miR-374c-5p hsa-miR-655-3p hsa-miR-548b-3p hsa-miR-608 hsa-miR-615-3p hsa-miR-513b-5p hsa-miR-3681-3p hsa-miR-16-2-3p

microRNA set: MSN
